Organism: Homo sapiens
Source: HGNC gene groups

Members (4):
SLC36A1, SLC36A2, SLC36A3, SLC36A4

Gene group: Solute carrier family 36 (SLC36)
References: PMID:23506890.
Identifier: HGNC group 2187
Parent terms: subgroup of Solute carrier families (SLC)
